# MicroRNA MIR23 family

Organism: Homo sapiens
Source: HGNC gene groups

References: PMID:26834155.

Members (2):
- MIR23A (microRNA 23a)
- MIR23B (microRNA 23b)

Identifier: HGNC group 1711
Parent terms: subgroup of MicroRNAs (MIR)
